Disease: breast ductal carcinoma
Species: Mus musculus
Database: Alliance of Genome Resources disease annotations
Description: A breast carcinoma that derives from the lining of milk ducts.
Identifier: DOID:3007
Synonyms: BREAST DUCTAL ADENOCARCINOMA; ductal breast carcinoma; duct carcinoma
Parent terms: is a breast carcinoma; is a Ductal Carcinoma
Child terms with annotated genes: invasive ductal carcinoma (56)
Evidence codes: IEA electronic annotation

Associated genes (10):
- Cd44 (CD44 antigen): implicated via orthology, IEA based on CD44 (Hsa)
- Slco1b2 (solute carrier organic anion transporter family, member 1b2): marker via orthology, IEA based on SLCO1B3 (Hsa)
- Plk4 (polo like kinase 4): marker via orthology, IEA based on PLK4 (Hsa)
- Rictor (RPTOR independent companion of MTOR, complex 2): implicated via orthology, IEA based on RICTOR (Hsa)
- Bcar1 (breast cancer anti-estrogen resistance 1): implicated via orthology, IEA based on BCAR1 (Hsa)
- Bsg (basigin): marker via orthology, IEA based on BSG (Hsa)
- Trp73 (transformation related protein 73): marker via orthology, IEA based on TP73 (Hsa)
- Ebag9 (estrogen receptor-binding fragment-associated gene 9): marker via orthology, IEA based on EBAG9 (Hsa)
- Xiap (X-linked inhibitor of apoptosis): marker via orthology, IEA based on XIAP (Hsa)
- Tnfrsf10b (tumor necrosis factor receptor superfamily, member 10b): marker via orthology, IEA based on TNFRSF10A (Hsa)

Further genes annotated to more specific terms (54):
- Csnk1e (casein kinase 1, epsilon)
- Ntrk3 (neurotrophic tyrosine kinase, receptor, type 3)
- Arpc2 (actin related protein 2/3 complex, subunit 2)
- Areg (amphiregulin)
- Pcna (proliferating cell nuclear antigen)
- Rad50 (RAD50 double strand break repair protein)
- Ar (androgen receptor)
- Map2k4 (mitogen-activated protein kinase kinase 4)
- Foxc1 (forkhead box C1)
- Dlg1 (discs large MAGUK scaffold protein 1)
- Hoxb7 (homeobox B7)
- Kiss1 (KiSS-1 metastasis-suppressor)
- Adam28 (a disintegrin and metallopeptidase domain 28)
- Socs3 (suppressor of cytokine signaling 3)
- Abcb1b (ATP-binding cassette, sub-family B member 1B)
- Anxa1 (annexin A1)
- Jup (junction plakoglobin)
- Ccl5 (C-C motif chemokine ligand 5)
- Socs1 (suppressor of cytokine signaling 1)
- Cdkn2a (cyclin dependent kinase inhibitor 2A)
- Ezh2 (enhancer of zeste 2 polycomb repressive complex 2 subunit)
- Nefl (neurofilament, light polypeptide)
- Abcb1a (ATP-binding cassette, sub-family B member 1A)
- Fhit (fragile histidine triad gene)
- Socs2 (suppressor of cytokine signaling 2)
- Brms1 (breast cancer metastasis-suppressor 1)
- Crkl (Crk like proto-oncogene, adaptor protein)
- Vegfc (vascular endothelial growth factor C)
- Kit (Kit proto-oncogene receptor tyrosine kinase)
- Prkci (protein kinase C, iota)
- Ncoa4 (nuclear receptor coactivator 4)
- Hif1a (hypoxia inducible factor 1, alpha subunit)
- Inha (inhibin alpha)
- Adgrb1 (adhesion G protein-coupled receptor B1)
- Clu (clusterin)
- Akt1 (Akt serine/threonine kinase 1)
- Mmp13 (matrix metallopeptidase 13)
- Hsd17b1 (hydroxysteroid (17-beta) dehydrogenase 1)
- Mier3 (MIER family member 3)
- Il18 (interleukin 18)
- Ccnd3 (cyclin D3)
- Ubr5 (ubiquitin protein ligase E3 component n-recognin 5)
- Tmbim6 (transmembrane BAX inhibitor motif containing 6)
- Anxa2 (annexin A2)
- Xrcc1 (X-ray repair complementing 1)
- Il13 (interleukin 13)
- Cdkn2b (cyclin dependent kinase inhibitor 2B)
- Aurka (aurora kinase A)
- Wif1 (Wnt inhibitory factor 1)
- Ager (advanced glycosylation end product-specific receptor)
- Fgd1 (FYVE, RhoGEF and PH domain containing 1)
- Met (met proto-oncogene, receptor tyrosine kinase)
- Cav1 (caveolin 1, caveolae protein)
- Runx3 (runt related transcription factor 3)
